Organism: Homo sapiens
Source: Enrichr library GO Biological Process 2026
Set type: genes annotated to a Gene Ontology biological process
Resource: http://www.geneontology.org/

Genes (34):
PLCG2 KLRC1 MASP2 LYN KLRC3 CREBBP KLRC4 MAP3K7 LBP EP300 MBL2 TRAF6 PAK2 FFAR2 CLEC7A FCN1 PAK3 SRC COLEC10 KLRD1 SYK CD14 KLRC2 COLEC11 CLEC6A
FCN3 FYN IKBKB FCN2 MASP1 LILRA2 KIR2DS2 TYROBP PAK1

Gene set: Innate Immune Response Activating Cell Surface Receptor Signaling Pathway (GO:0002220)
